triple-negative breast cancer
Xenopus tropicalis, Alliance of Genome Resources disease annotations

A breast cancer that is characterized by the absence of estrogen, progresterone and HER2 (EBBR2) receptors.

Identifier: DOID:0060081
Synonyms: HR-/HER2- breast cancer; HR-negative/HER2-negative breast cancer; human epidermal growth factor receptor 2 negative/hormone receptor negative breast cancer; TNBC; triple-negative breast cancer (TNBC / HR-/HER2-); triple-receptor negative breast cancer
Parent terms: is a HER2 negative breast cancer; is a hormone receptor-negative breast cancer
Evidence codes: IEA electronic annotation

Associated genes (8):
- antxr1 (ANTXR cell adhesion molecule 1): marker via orthology, IEA based on ANTXR1 (Hsa)
- barhl1 (BarH like homeobox 1): marker via orthology, IEA based on BARHL1 (Hsa)
- frmd3 (FERM domain containing 3): implicated via orthology, IEA based on Frmd3 (Mmu)
- kdm6a (lysine demethylase 6A): implicated via orthology, IEA based on KDM6A (Hsa)
- tp73 (tumor protein p73): marker via orthology, IEA based on TP73 (Hsa)
- ulk1 (unc-51 like autophagy activating kinase 1): implicated via orthology, IEA based on ATG1 (Sce)
- ulk2 (unc-51 like autophagy activating kinase 2): implicated via orthology, IEA based on ATG1 (Sce)
- ulk3 (unc-51 like kinase 3): implicated via orthology, IEA based on ATG1 (Sce)
